microRNA set: S-1
Species: Homo sapiens
Database: miEAA, SM2miR mature

microRNAs (4):
- hsa-miR-422a
- hsa-miR-4732-5p
- hsa-miR-4758-3p
- hsa-miR-92b-3p
